Gene list: SNCA
Species: Homo sapiens
Database: Harmonizome dataset Hub Proteins Protein-Protein Interactions
Description: synuclein, alpha (non A4 component of amyloid precursor). Alpha-synuclein is a member of the synuclein family, which also includes beta- and gamma-synuclein. Synucleins are abundantly expressed in the brain and alpha- and beta-synuclein inhibit phospholipase D2 selectively. SNCA may serve to integrate presynaptic signaling and membrane trafficking. Defects in SNCA have been implicated in the pathogenesis of Parkinson disease. SNCA peptides are a major component of amyloid plaques in the brains of patients with Alzheimer's disease. Four alternatively spliced transcripts encoding two different isoforms have been identified for this gene. [provided by RefSeq, Mar 2009] (NCBI Entrez Gene Database, 6622)
Link: http://www.ncbi.nlm.nih.gov/gene/6622
Set type: hub protein
Association: protein-hub protein associations from aggregated protein-protein interaction data
Measurement: association by data aggregation

Genes (273):
SOD2, AP2M1, NDUFA10, KCNAB1, PLK3, NDUFS5, TUBA1A, CHMP5, SYT2, TPPP, COX6B1, TUBB4A, SYK, ATP5F1C, DLG4, MAPK3, WDFY3, MAP4, DYNLL1, MEF2D, UBC, VDAC3, NDUFA12, CAMK2A, SNCA,
MARK2, NDUFC2, HSPA1A, NDUFV1, EMC4, VPS28, MAPT, SNCB, H2AC21, MAP1LC3B, PLK2, PHB1, ATP6V0A1, MT-CO2, HK1, NDUFA6, NIT2, VPS52, NDUFS8, NDUFA11, CSNK1A1, KIAA1191, MEI4, NDUFA13, CASKIN1,
SLC1A3, HSPA5, PIN1, HSPA9, BCL2L1, HBS1L, CAMK2D, CNP, UBE2H, ATP6V1B2, BAX, SLC25A13, CSTA, POLDIP3, CNTN1, CDC42EP3, RNF10, CYP19A1, PLD2, APEX2, CAMK2B, SEPTIN4, PRKN, MT-CO1, MAPK1,
MARK1, UQCRC1, DYRK1A, CYC1, MT-ND4, SQSTM1, MTCH2, NDUFB11, ALB, NDUFS7, ARL3, NDUFB9, AP1B1, VAPB, CAPZA2, CTSC, GNB2, SLC3A2, FGR, SYP, TMOD2, MAP6, THY1, CDC42EP2, NDUFA9,
ARHGAP15, SAMM50, MAPK8, SLC25A1, ATG5, ELN, UQCRQ, TOMM22, UQCRFS1, RPS10, PLD1, MAP1A, YWHAB, STX1A, CSNK2A2, NDUFA8, NDUFA5, COG6, SEPTIN2, VAPA, SLC6A3, SLC25A3, COL25A1, MAPK8IP1, BAD,
COX6A1, MYL12B, YWHAE, CALM1, CLTC, CSNK1D, LYN, ATP6V0D1, CYCS, MGST3, DYNLL2, YWHAG, STARD7, MAP7D1, SLC25A22, NDUFA2, MT-ND5, LACTB, KCNAB2, COX7A2L, THRB, SNCAIP, GRK1, INA, GLUL,
CCT7, MT-ND2, GRK2, GNAO1, CPOX, UQCR10, HNRNPA2B1, MAP2, MAP1B, SRCAP, GRK6, ELK1, TUBB6, CHMP3, SELENOK, NDUFB7, AP2B1, PEX2, PHB2, SUPV3L1, CDC42SE1, ICAM5, ACTR1A, HSP90AB1, ENPP1,
SULT1A2, IARS1, GNB1, ACTB, UCHL1, SPTBN1, SIAH2, COX6C, COX5B, NDUFS1, YWHAH, ALDOA, UQCRC2, NDUFV2, CALM3, PTK2B, MYH10, AP2A1, UBB, CTNNA2, NDUFB4, LRRK2, SLC25A12, GABARAPL1, NDUFS4,
ACTR1B, TH, PTK2, RPS7, ATP5MK, UQCRB, AGAP2, PLK1, NDUFB6, ATP5PD, EPB41L3, NDUFB5, TUBB3, NDUFB10, MT-ND1, FYN, SRCIN1, TOR1A, ATP5PB, KLK6, CTNNB1, TFAM, CSNK2A1, RNY1, BCAS1,
RMDN3, COX7A2, PPP1CA, VDAC2, SLC1A2, ANK2, TRIM3, EEF1A1, BRSK1, DMTN, GK, NTM, MAP1LC3A, CHCHD3, GRK5, MYBBP1A, PRKCE, PAK3, PRODH2, IMMT, ACTG1, PKDCC, STXBP1, CNTFR, TUBB,
APP, YWHAZ, ATP6V1A, CTNND1, TUBA4A, OPCML, DCTN2, CD47, VDAC1, SLC25A11, NDUFS2, NDUFB8, NDUFS3, NUP35, COX5A, MYO5A, LSAMP, SRC, TOMM40, NDUFB3, SPTAN1, NEFL, ADAP2
